Organism: Arabidopsis thaliana
Source: Gene Ontology annotations
Aspect: molecular function
Evidence codes: IBA biological aspect of ancestor; IDA direct assay; IEA electronic annotation

Genes annotated directly (2):
- 5PTASE11 (inositol polyphosphate 5-phosphatase 11): enables, IDA PMID:15181205; IBA
- ATSAC1 (Phosphoinositide phosphatase family protein): enables, IDA PMID:15805481; IEA; IBA

Genes annotated directly: enables, IEA; IBA (4):
- AT1G17340 (Phosphoinositide phosphatase family protein)
- AT3G14205 (Phosphoinositide phosphatase family protein)
- AT3G43220 (Phosphoinositide phosphatase family protein)
- AT5G20840 (Phosphoinositide phosphatase family protein)

GO term: phosphatidylinositol-3,5-bisphosphate 5-phosphatase activity
Catalysis of the reaction: a 1,2-diacyl-sn-glycero-3-phospho-(1D-myo-inositol-3,5-bisphosphate) + H2O = a 1,2-diacyl-sn-glycero-3-phospho-(1D-myo-inositol-3-phosphate) + phosphate.
Identifier: GO:0043813
Synonyms: phosphatidylinositol 3,5-bisphosphate 5-phosphatase activity
Parent terms: is a phosphatidylinositol phosphate 5-phosphatase activity; is a phosphatidylinositol-3,5-bisphosphate phosphatase activity
